GO term: positive regulation of cardiac endothelial to mesenchymal transition
Species: Rattus norvegicus
Database: Gene Ontology annotations
Description: Any process that activates or increases the frequency, rate or extent of cardiac endothelial to mesenchymal trnasition.
Identifier: GO:0062000
Parent terms: is a positive regulation of cell differentiation; is a positive regulation of multicellular organismal process; is a regulation of cardiac endothelial to mesenchymal transition
Regulates: positively regulates cardiac endothelial to mesenchymal transition
Aspect: biological process
Evidence codes: ISO sequence orthology

Genes annotated directly (2):
- Gata5 (GATA binding protein 5): involved in, ISO
- Mir342 (microRNA 342): involved in, ISO
